Organism: Homo sapiens
Source: Enrichr library Jensen TISSUES
Set type: genes or proteins expressed in a tissue or cell type
Resource: http://tissues.jensenlab.org/

Genes (15):
HIRA TP63 ASIC5 SMCP SATB2 SLC2A10 IRF6 CMAS PTER TGFBR2 TBX22 TGFBR1 AMMECR1 PXDN PGM1

Gene list: Palatine_uvula
